Organism: Homo sapiens
Source: miEAA, GO Annotations indirect mature

microRNAs (158):
hsa-miR-1231 hsa-miR-2113 hsa-miR-4755-3p hsa-miR-6857-5p hsa-miR-6888-5p hsa-miR-4780 hsa-miR-26b-5p hsa-miR-6785-5p hsa-miR-6812-5p hsa-miR-4744 hsa-miR-526b-5p hsa-miR-9-3p hsa-miR-638 hsa-miR-4795-5p hsa-miR-5010-3p hsa-miR-518f-3p hsa-miR-6883-5p hsa-miR-6742-5p hsa-miR-1911-5p hsa-miR-195-5p hsa-miR-335-5p hsa-miR-342-5p hsa-miR-5010-5p hsa-miR-3916 hsa-miR-4665-5p
hsa-miR-6747-5p hsa-miR-6756-5p hsa-miR-4728-5p hsa-miR-518a-3p hsa-miR-3120-5p hsa-miR-1296-5p hsa-miR-4262 hsa-miR-4481 hsa-miR-6506-5p hsa-miR-636 hsa-miR-4651 hsa-miR-4713-3p hsa-miR-6881-5p hsa-miR-370-5p hsa-miR-1237-3p hsa-miR-518b hsa-miR-7974 hsa-miR-21-5p hsa-miR-450b-3p hsa-miR-4429 hsa-miR-4447 hsa-miR-191-5p hsa-miR-2114-5p hsa-miR-6165 hsa-miR-192-3p
hsa-miR-145-5p hsa-miR-5587-3p hsa-miR-15b-5p hsa-miR-6780b-3p hsa-miR-4729 hsa-miR-4314 hsa-miR-518c-3p hsa-miR-627-3p hsa-miR-4722-5p hsa-miR-152-3p hsa-miR-4283 hsa-miR-193b-3p hsa-miR-124-3p hsa-miR-320a-3p hsa-miR-4733-5p hsa-miR-6813-5p hsa-miR-129-5p hsa-miR-520f-3p hsa-miR-4524a-3p hsa-miR-6827-5p hsa-miR-520f-5p hsa-miR-92a-2-5p hsa-miR-6819-5p hsa-miR-149-3p hsa-miR-623
hsa-miR-4723-5p hsa-miR-518d-3p hsa-miR-8080 hsa-miR-148a-3p hsa-miR-5195-3p hsa-miR-3184-5p hsa-miR-1296-3p hsa-miR-6825-5p hsa-miR-186-3p hsa-miR-1343-5p hsa-miR-939-5p hsa-miR-4712-5p hsa-miR-15a-5p hsa-miR-6864-3p hsa-miR-6502-5p hsa-miR-5696 hsa-miR-4525 hsa-miR-503-5p hsa-miR-320d hsa-miR-204-3p hsa-miR-7111-5p hsa-miR-6737-5p hsa-miR-1225-3p hsa-miR-6750-3p hsa-miR-6085
hsa-miR-4654 hsa-miR-4772-5p hsa-miR-5698 hsa-miR-320c hsa-miR-3192-5p hsa-miR-4450 hsa-miR-889-5p hsa-miR-29a-3p hsa-miR-770-5p hsa-miR-181d-5p hsa-miR-3150a-3p hsa-miR-5197-3p hsa-miR-1253 hsa-miR-4664-5p hsa-miR-181b-5p hsa-miR-6758-5p hsa-miR-4745-5p hsa-miR-6870-5p hsa-miR-3175 hsa-miR-3125 hsa-miR-1301-5p hsa-miR-320b hsa-miR-769-3p hsa-miR-93-5p hsa-miR-181a-5p
hsa-miR-3672 hsa-miR-6763-5p hsa-miR-4769-5p hsa-miR-3189-3p hsa-miR-6810-5p hsa-miR-1247-3p hsa-miR-758-3p hsa-miR-181c-5p hsa-miR-1248 hsa-miR-4687-3p hsa-miR-1275 hsa-miR-608 hsa-miR-6856-5p hsa-miR-6868-3p hsa-miR-148b-3p hsa-miR-4724-3p hsa-miR-4509 hsa-miR-423-5p hsa-miR-302c-3p hsa-miR-218-5p hsa-miR-6886-5p hsa-miR-6888-3p hsa-miR-16-5p hsa-miR-125b-5p hsa-miR-6766-5p
hsa-miR-2110 hsa-miR-625-5p hsa-miR-4472 hsa-miR-450a-2-3p hsa-miR-6859-5p hsa-miR-619-5p hsa-miR-4646-5p hsa-miR-5006-5p

microRNA set: ribosomal protein S6 kinase activity (GO:0004711)
